GeneRIF Biological Term Annotations
Organism: Homo sapiens
Source: Harmonizome
Statements describing functions of genes distilled from biomedical publications

BCL2, TP53 (p53bcl2)
HILPDA, PPARA (hilpda; hypoxia inducible lipid droplet-associated.  (NCBI Entrez Gene Database, 29923))
CERS2, CERS4, CERS6 (cers4cers6)
AKT1, SMO (ptrp535leu)
CNTFR, NGFR, NTRK1, NTRK2, NTRK3 (ulveal)
CAPRIN1, EIF2S1, G3BP1 (caprin1g3bp1)
BCL2L11, MIR181A2 (mir181adependent)
AR, NUP107, NUP160, SENP1, SENP2, SUMO1 (sumospecific)
CEBPB, DDIT3, GHR (cebphomologous)
ATP5ME, TIGAR (hase)
AGTR1, ARRB2 (dryaay)
CDK2, IL10, TLR9 (tlr9stimulated)
CAMK1D, CDC123, SPRY2 (rs1359790)
DNAJC5, ZDHHC3 (dhhc3)
CD7, CSF2, SECTM1 (sectm1; secreted and transmembrane 1. This gene encodes a transmembrane and secreted protein with characteristics of a type 1a transmembrane protein. It is found in a perinuclear Golgi-like pattern and thought to be involved in hematopoietic and/or immune system processes. [provided by RefSeq, Jul 2008] (NCBI Entrez Gene Database, 6398))
CYP2C19, P2RY12 (clopiogrel)
CCM2, PDCD10 (mgc4607ccm2)
FAP, ITGB1, PLAUR, TGFB1 (seprase)
DYNLL1, POLR2M (grinl1a)
SYT1, SYT7 (na2so4)
IL17A, MIR133B, MIR206 (il17af)
NDRG1, PIK3C2A, VHL (cap43)
GHRL, MBOAT4, PCSK1, PCSK2 (noctanoyl)
MIR181A1, MIR181B1, MIR99B (endothelialmirna)
CDH2, CTNNB1, KCNIP3, KCNIP4, PSEN1, PSENEN (calsenilin)
CYFIP2, IGF2BP1, KRAS, RBBP9 (cyfip2; cytoplasmic FMR1 interacting protein 2.  (NCBI Entrez Gene Database, 26999))
PAX8, PPARG, PTGS2, VEGFA, VEGFC (haematogenous)
GSTM1, GSTP1, GSTT1 (gstt10)
MIR34A, TP53 (p53mir34)
EDN1, EDNRA, EDNRB (endothelinb)
